MCM6 (Homo sapiens): relations recorded in curated interaction databases

MCM6 interacts with ACACA (BioGRID) [PMID 35831314]; ACBD3 (BioGRID) [PMID 35831314]; ACE2 (BioGRID) [PMID 36057605]; ACLY (BioGRID) [PMID 22863883]; ACTR1A (BioGRID) [PMID 35831314]; AIRE (BioGRID) [PMID 20085707]; ANK3 (IntAct/BioGRID) [PMID 27173435]; ANKRD55 (BioGRID) [PMID 31620119]; APEX1 (IntAct) [PMID 20808282]; ARCN1 (BioGRID) [PMID 35831314]; ARHGAP24 (BioGRID) [PMID 36168627]; ARMC5 (BioGRID) [PMID 35687106]; ASF1A (IntAct/BioGRID) [PMID 22407294, 28514442, 33961781]; ASF1B (IntAct/BioGRID) [PMID 20227376, 21055984, 26527279, 28514442, 33961781]; ATG2B (IntAct/BioGRID) [PMID 27173435]; ATRIP (BioGRID) [PMID 29442041]; ATRX (BioGRID) [PMID 34162889]; BAG3 (BioGRID) [PMID 23824909]; BAP1 (BioGRID) [PMID 35446349]; BARD1 (BioGRID) [PMID 22990118]; BCR (IntAct/BioGRID) [PMID 27173435]; BIRC3 (BioGRID) [PMID 30948266]; BRCA1 (BioGRID) [PMID 26831064]; BRD4 (BioGRID) [PMID 31239290, 32416067, 35987950]; C1QBP (BioGRID) [PMID 35831314].
MCM6 interacts with C2CD6 (IntAct/BioGRID/HPRD) [PMID 16189514]; C9orf78 (BioGRID) [PMID 35241646]; CAP1 (BioGRID) [PMID 22863883]; CCDC8 (BioGRID) [PMID 24711643]; CCNA1 (BIND/IntAct/BioGRID/HPRD) [PMID 15232106]; CCND1 (BioGRID) [PMID 12519773]; CCNF (BioGRID) [PMID 33729478, 36114006]; CD274 (BioGRID) [PMID 36376293]; CDC25A (BioGRID) [PMID 28675297]; CDC34 (BioGRID) [PMID 29564676]; CDC42 (BioGRID) [PMID 31478661]; CDC45 (IntAct/DIP/BioGRID) [PMID 12614612, 19805216, 21149733, 23364835]; CDC6 (IntAct/BioGRID) [PMID 23397142]; CDC7 (BioGRID) [PMID 10846177, 22540012]; CDK11A (IntAct/BioGRID) [PMID 27173435]; CDK2 (BioGRID) [PMID 21319273]; CDKN2A (IntAct/BioGRID) [PMID 17955473]; CDT1 (IntAct/BioGRID/HPRD) [PMID 12192004, 18162579, 18184650, 20202939, 21099365, 22140117 and 1 more]; CFTR (IntAct/BioGRID) [PMID 26618866, 36012204]; CHD4 (BioGRID) [PMID 28977666, 35831314]; CHEK1 (BioGRID) [PMID 25049228]; CLEC16A (BioGRID) [PMID 36538041]; COPA (BioGRID) [PMID 35831314]; COPB2 (BioGRID) [PMID 35831314]; COPS5 (BioGRID) [PMID 31950832].
MCM6 interacts with CRLS1 (HPRD) [PMID 12771218]; CUL3 (IntAct/BioGRID) [PMID 21145461]; DBF4 (BioGRID) [PMID 10846177, 22540012]; DCTN1 (BioGRID) [PMID 35831314]; DCTN2 (BioGRID) [PMID 22939629]; DCTN5 (BioGRID) [PMID 35831314]; DEPDC1B (BioGRID) [PMID 32203420]; DLD (IntAct/BioGRID) [PMID 29128334]; DONSON (BioGRID) [PMID 28191891]; DPF2 (BioGRID) [PMID 28533407]; DUSP19 (BioGRID) [PMID 28675297]; DUSP22 (BioGRID) [PMID 28675297]; DUSP23 (BioGRID) [PMID 28675297]; DUSP28 (BioGRID) [PMID 28675297]; E2F4 (BioGRID) [PMID 35253629]; ECT2 (BioGRID) [PMID 22990118]; EEF1A1 (IntAct) [PMID 20808282]; EEF2 (IntAct) [PMID 20808282]; EFTUD2 (BioGRID) [PMID 28515276]; EGFR (IntAct/BioGRID) [PMID 24780295]; EHMT1 (BioGRID) [PMID 35831314]; ELP1 (BioGRID) [PMID 35831314]; EMD (BioGRID) [PMID 17620012]; EP300 (IntAct/BioGRID) [PMID 20808282, 30110629, 33742100]; EPS15L1 (IntAct/BioGRID) [PMID 27173435].
MCM6 interacts with ESCO1 (BioGRID) [PMID 30100344]; ESCO2 (BioGRID) [PMID 30100344]; EZH2 (BioGRID) [PMID 36517590]; FAM161A (IntAct/BioGRID) [PMID 25416956]; FANCD2 (BioGRID) [PMID 23993743]; FBXW7 (BioGRID) [PMID 33658012]; FGD2 (BioGRID) [PMID 32203420]; FKBP5 (BioGRID) [PMID 35271311]; FN1 (IntAct/BioGRID) [PMID 19738201]; FOXC1 (BioGRID) [PMID 34551306]; FOXQ1 (IntAct/BioGRID) [PMID 25609649]; GANAB (BioGRID) [PMID 35831314]; GAPVD1 (IntAct/BioGRID) [PMID 27173435]; GINS3 (IntAct/DIP) [PMID 19805216]; GINS4 (BioGRID) [PMID 34195792]; GMNN (BIND/IntAct/BioGRID/HPRD) [PMID 15232106]; GSK3B (BioGRID) [PMID 30711629]; GTF3C4 (IntAct/BioGRID) [PMID 27173435]; H1-0 (BioGRID) [PMID 35271311]; H1-1 (BioGRID) [PMID 35831314]; H2AC4 (BioGRID) [PMID 27248496, 33961781]; H2AC8 (BioGRID) [PMID 27248496, 33961781]; H2AX (IntAct/BioGRID) [PMID 28242625, 28514442, 33961781]; H2AZ1 (BioGRID) [PMID 35271311]; H2BC1 (IntAct/BioGRID) [PMID 26186194, 28514442, 33961781].
MCM6 interacts with H2BC21 (BioGRID) [PMID 35271311]; H2BC3 (BioGRID) [PMID 27248496]; H3-3A (BioGRID) [PMID 33961781]; H3-3B (BioGRID) [PMID 33961781]; H3-4 (HPRD) [PMID 8798650]; H3C1 (IntAct/BioGRID) [PMID 26527279, 28514442, 33961781]; H3C10 (IntAct/BioGRID) [PMID 26527279, 28514442, 33961781]; H3C11 (IntAct/BioGRID) [PMID 26527279, 28514442, 33961781]; H3C12 (IntAct/BioGRID) [PMID 26527279, 28514442, 33961781]; H3C2 (IntAct/BioGRID) [PMID 26527279, 28514442, 33961781]; H3C3 (IntAct/BioGRID) [PMID 26527279, 28514442, 33961781]; H3C4 (IntAct/BioGRID) [PMID 26527279, 28514442, 33961781]; H3C6 (IntAct/BioGRID) [PMID 26527279, 28514442, 33961781]; H3C7 (IntAct/BioGRID) [PMID 26527279, 28514442, 33961781]; H3C8 (IntAct/BioGRID) [PMID 26527279, 28514442, 33961781]; H4C1 (IntAct/BioGRID) [PMID 19862764, 27248496, 28514442, 33961781]; H4C11 (IntAct/BioGRID) [PMID 19862764, 27248496, 28514442, 33961781]; H4C12 (IntAct/BioGRID) [PMID 19862764, 27248496, 28514442, 33961781]; H4C13 (IntAct/BioGRID) [PMID 19862764, 27248496, 28514442, 33961781]; H4C14 (IntAct/BioGRID) [PMID 19862764, 27248496, 28514442, 33961781]; H4C15 (IntAct/BioGRID) [PMID 19862764, 27248496, 28514442, 33961781]; H4C16 (IntAct/BioGRID) [PMID 19862764, 27248496, 28514442, 33961781]; H4C2 (IntAct/BioGRID) [PMID 19862764, 27248496, 28514442, 33961781]; H4C3 (IntAct/BioGRID) [PMID 19862764, 27248496, 28514442, 33961781]; H4C4 (IntAct/BioGRID) [PMID 19862764, 27248496, 28514442, 33961781].
MCM6 interacts with H4C5 (IntAct/BioGRID) [PMID 19862764, 27248496, 28514442, 33961781]; H4C6 (IntAct/BioGRID) [PMID 19862764, 27248496, 28514442, 33961781]; H4C8 (IntAct/BioGRID) [PMID 19862764, 27248496, 28514442, 33961781]; H4C9 (IntAct/BioGRID) [PMID 19862764, 27248496, 28514442, 33961781]; HDAC5 (BioGRID) [PMID 21081666]; HIF1AN (BioGRID) [PMID 26972000]; HLA-B (IntAct) [PMID 17353931]; HMGA1 (BioGRID) [PMID 35271311]; HMGN5 (BioGRID) [PMID 35271311]; HNRNPR (IntAct) [PMID 20808282]; HNRNPU (BioGRID) [PMID 35831314]; HSF1 (IntAct/BioGRID) [PMID 27173435]; HSP90AB1 (BioGRID) [PMID 22863883]; HSPA1A (IntAct/BioGRID) [PMID 20808282, 32687490]; HSPA1B (IntAct/BioGRID) [PMID 20808282, 32687490]; HSPA7 (BioGRID) [PMID 32687490]; HSPB1 (IntAct/BioGRID) [PMID 25277244]; HTRA4 (IntAct/BioGRID) [PMID 31470122]; HUWE1 (BioGRID) [PMID 25147182]; IFI16 (BioGRID) [PMID 31665637]; IL36RN (IntAct/BioGRID/HPRD) [PMID 16189514]; ILF2 (IntAct/BioGRID) [PMID 20808282]; ILF3 (IntAct) [PMID 20808282]; ING5 (IntAct/BioGRID/HPRD) [PMID 16189514, 16387653, 33961781]; ITGA4 (BioGRID) [PMID 22623428].
MCM6 interacts with IVNS1ABP (IntAct/BioGRID) [PMID 27173435]; KDF1 (BioGRID) [PMID 32239614]; KPNA2 (BioGRID) [PMID 35831314]; KPNA3 (BioGRID) [PMID 22863883]; L3MBTL1 (IntAct/DIP/BioGRID) [PMID 21149733]; LMBR1L (BioGRID) [PMID 31073040]; LMNA (BioGRID) [PMID 32344865, 35831314]; LMNB1 (BioGRID) [PMID 35831314]; LRRK2 (IntAct) [PMID 31046837]; MAPRE1 (BioGRID) [PMID 35271311]; MAPRE2 (BioGRID) [PMID 26344197]; MATR3 (BioGRID) [PMID 35831314]; MCC (IntAct) [PMID 17353931]; MCM10 (BIND/IntAct/BioGRID/HPRD) [PMID 11095689, 15232106, 16189514, 25416956, 26186194, 26496610 and 2 more]; MCM2 (BIND/IntAct/DIP/BioGRID/HPRD) [PMID 8798650, 10567526, 12207017, 12614612, 12694531, 15236977 and 19 more]; MCM3 (BIND/IntAct/DIP/BioGRID/HPRD) [PMID 8798650, 12614612, 15232106, 16899510, 16902406, 17296731 and 12 more]; MCM4 (BIND/IntAct/DIP/BioGRID/HPRD) [PMID 8798650, 12207017, 12364596, 12614612, 12694531, 15236977 and 12 more]; MCM5 (IntAct/DIP/BioGRID/HPRD) [PMID 8798650, 11248027, 16899510, 16902406, 17296731, 20808282 and 6 more]; MCM7 (IntAct/DIP/BioGRID/HPRD) [PMID 8798650, 9099751, 12207017, 12614612, 12694531, 16438930 and 13 more]; MCM8 (BioGRID/HPRD) [PMID 12771218]; MCMBP (IntAct/BioGRID) [PMID 17296731, 22540012, 24190967, 24299456, 25036637, 26344197 and 2 more]; METTL14 (BioGRID) [PMID 36597993]; MIF (BioGRID) [PMID 35271311]; MKI67 (IntAct/BioGRID) [PMID 26949251]; MLLT3 (IntAct/BioGRID/HPRD) [PMID 16189514].
MCM6 interacts with MMS22L (BioGRID) [PMID 21055984, 21055985]; MOB3C (BioGRID) [PMID 37536630]; MORF4L1 (IntAct) [PMID 20808282]; MORF4L2 (IntAct) [PMID 20808282]; MRE11 (IntAct) [PMID 20808282]; MTDH (BioGRID) [PMID 22199357]; MYC (BioGRID) [PMID 29467282, 30415952, 36424410]; NASP (BioGRID) [PMID 35831314]; NCAPG (BioGRID) [PMID 35831314]; NCAPH (BioGRID) [PMID 35831314]; NR2C2 (BioGRID) [PMID 30463901]; NTRK1 (BioGRID) [PMID 25921289]; NUCKS1 (BioGRID) [PMID 35271311]; NUDT2 (IntAct/BioGRID) [PMID 25416956]; NUMA1 (BioGRID) [PMID 35271311]; OBSL1 (BioGRID) [PMID 24711643]; ORC1 (BioGRID) [PMID 12614612]; ORC2 (IntAct/BioGRID/HPRD) [PMID 12614612, 20808282]; ORC4 (BioGRID) [PMID 12614612]; ORC6 (BIND/IntAct/BioGRID/HPRD) [PMID 15232106]; OTUB1 (IntAct) [PMID 26752685]; PARP1 (BioGRID) [PMID 35271311]; PAXIP1 (BioGRID) [PMID 22990118]; PCNA (DIP) [PMID 21149733]; PHB1 (BioGRID) [PMID 27025967].
MCM6 interacts with PINK1 (BioGRID) [PMID 31300519]; PLEKHA4 (BioGRID) [PMID 31091453]; PLK1 (IntAct/BioGRID) [PMID 15654075, 27173435, 31730000]; PMS1 (BioGRID) [PMID 17148452]; POLK (BioGRID) [PMID 24038355]; POLR1B (BioGRID) [PMID 35831314]; PPIE (BioGRID) [PMID 27684187]; PPP4C (BioGRID) [PMID 35831314]; PPP4R2 (IntAct/BioGRID) [PMID 27173435]; PRC1 (BioGRID) [PMID 31586073]; PRDM16 (BioGRID) [PMID 30462309]; PRKCI (BioGRID) [PMID 35831314]; PRKCSH (BioGRID) [PMID 35831314]; PRKDC (IntAct) [PMID 20808282]; PRKN (BioGRID) [PMID 35256949, 35509820]; PRMT5 (BioGRID) [PMID 35831314]; PSMA1 (IntAct/BioGRID/HPRD) [PMID 16189514]; PSMA3 (BioGRID) [PMID 22079093]; PSMC6 (BioGRID) [PMID 35831314]; RAD50 (IntAct) [PMID 20808282]; RB1 (BioGRID) [PMID 35831314]; RBM39 (BioGRID) [PMID 28302793]; RECQL4 (BioGRID) [PMID 19696745, 29229926]; RELCH (IntAct/BioGRID) [PMID 27173435]; RHOBTB2 (BioGRID) [PMID 31871319].
MCM6 interacts with RHOD (BioGRID) [PMID 31871319]; RHOH (BioGRID) [PMID 31871319]; RHOU (BioGRID) [PMID 31871319]; RIOK1 (BioGRID) [PMID 21081503]; RND2 (BioGRID) [PMID 31871319]; RPA1 (BioGRID) [PMID 12614612]; RPA2 (BioGRID) [PMID 20679368]; RUVBL1 (IntAct) [PMID 20808282]; RUVBL2 (IntAct) [PMID 20808282]; SAP130 (BioGRID) [PMID 35831314]; SBNO1 (IntAct/BioGRID) [PMID 27173435]; SCNM1 (IntAct/BioGRID/HPRD) [PMID 16189514]; SDHA (IntAct/BioGRID) [PMID 29128334]; SF3A1 (IntAct/BioGRID) [PMID 22939629, 27173435]; SF3A3 (BioGRID) [PMID 35831314]; SF3B1 (BioGRID) [PMID 22939629]; SF3B2 (BioGRID) [PMID 35831314]; SGK3 (IntAct/BioGRID) [PMID 32707033]; SIRT6 (BioGRID) [PMID 34244565]; SIRT7 (BioGRID) [PMID 22586326]; SMC1A (IntAct/BioGRID/HPRD) [PMID 16438930, 27173435]; SMC3 (IntAct/BioGRID) [PMID 27173435]; SMC4 (BioGRID) [PMID 35831314]; SNAI1 (BioGRID) [PMID 29331416]; SNRPB2 (IntAct/BioGRID) [PMID 25416956].
MCM6 interacts with SOD1 (IntAct/BioGRID) [PMID 29128334]; SOX4 (IntAct/BioGRID) [PMID 27173435]; SPAG9 (IntAct/BioGRID) [PMID 27173435]; SPIN2B (IntAct/BioGRID) [PMID 26186194, 28514442]; SPRTN (BioGRID) [PMID 27871366, 33567341]; SRRM2 (BioGRID) [PMID 16159877]; SRRT (BioGRID) [PMID 35831314]; SSRP1 (IntAct/BioGRID/HPRD) [PMID 16902406, 21055985, 28514442, 35271311]; STAU1 (BioGRID) [PMID 30948266]; STIP1 (BioGRID) [PMID 33239621]; STK16 (IntAct/BioGRID) [PMID 32707033]; STK24 (BioGRID) [PMID 35831314]; SUV39H1 (BioGRID) [PMID 29955894]; SYNCRIP (IntAct) [PMID 20808282]; TAF10 (BioGRID) [PMID 17643375]; TIMELESS (DIP) [PMID 17116885]; TIPARP (BioGRID) [PMID 35439318]; TIPIN (IntAct/DIP) [PMID 17116885]; TJP2 (BioGRID) [PMID 35831314]; TNFAIP3 (BioGRID) [PMID 19615732]; TNIP3 (IntAct) [PMID 19615732]; TONSL (IntAct/BioGRID) [PMID 21055984, 21055985, 21113133]; TOP1 (BioGRID) [PMID 35271311]; TP53 (BioGRID) [PMID 32807901]; TP53BP1 (BioGRID) [PMID 22990118].
MCM6 interacts with TPT1 (BioGRID) [PMID 28846114]; TRAF6 (IntAct) [PMID 17353931]; TRAIP (BioGRID) [PMID 27462463]; TRIM14 (BioGRID) [PMID 29053956]; TRIM24 (BioGRID) [PMID 30479348]; TRIM28 (BioGRID) [PMID 29955894, 32068487]; TRIM33 (BioGRID) [PMID 36261009]; TRIM67 (BioGRID) [PMID 36215168]; TRPS1 (IntAct/BioGRID) [PMID 26496610]; UBE2M (BioGRID) [PMID 28581483]; UBE2O (BioGRID) [PMID 36273042]; UBE3A (IntAct/BioGRID) [PMID 21653829, 29426014, 32545848]; UBQLN2 (BioGRID) [PMID 30442662]; USP15 (IntAct/BioGRID) [PMID 27173435]; USP37 (BioGRID) [PMID 26299517]; USP38 (BioGRID) [PMID 31874856]; USP49 (IntAct/BioGRID) [PMID 19615732]; USP7 (IntAct/BioGRID) [PMID 19615732]; VCAM1 (IntAct/BioGRID) [PMID 19738201, 22623428]; VIRMA (BioGRID) [PMID 29507755]; VTA1 (BioGRID) [PMID 35831314]; WDHD1 (BioGRID) [PMID 35831314]; ZBTB9 (IntAct/BioGRID) [PMID 25416956]; ZDHHC5 (IntAct) [PMID 31402609]; ZNF217 (BioGRID) [PMID 35831314].
MCM6 interacts with ZRANB1 (BioGRID) [PMID 35944360].
MCM6 is in a complex with BANF2 (CORUM) [PMID 17620012]; C1QBP (CORUM) [PMID 17620012]; EMD (CORUM) [PMID 17620012]; H1-1 (CORUM) [PMID 17620012]; H3C1 (CORUM) [PMID 17620012]; H3C10 (CORUM) [PMID 17620012]; H3C11 (CORUM) [PMID 17620012]; H3C12 (CORUM) [PMID 17620012]; H3C2 (CORUM) [PMID 17620012]; H3C3 (CORUM) [PMID 17620012]; H3C4 (CORUM) [PMID 17620012]; H3C6 (CORUM) [PMID 17620012]; H3C7 (CORUM) [PMID 17620012]; H3C8 (CORUM) [PMID 17620012]; HNRNPU (CORUM) [PMID 17620012]; LMNA (CORUM) [PMID 17620012]; LMNB1 (CORUM) [PMID 17620012]; MCM2 (IntAct/CORUM) [PMID 8798650, 9305914, 14681455, 15108800, 15448696, 15928711 and 1 more]; MCM3 (IntAct/CORUM) [PMID 8798650, 14681455, 15108800, 15928711]; MCM4 (IntAct/CORUM) [PMID 8798650, 9305914, 14681455, 15108800, 15928711, 17620012]; MCM5 (IntAct/CORUM) [PMID 8798650, 14681455, 15108800, 15928711]; MCM7 (IntAct/CORUM) [PMID 8798650, 9305914, 14681455, 15108800, 15448696, 15928711]; NMI (CORUM) [PMID 17620012]; RB1 (CORUM) [PMID 17620012]; RBL2 (CORUM) [PMID 17620012].
MCM6 is in a complex with SAP130 (CORUM) [PMID 17620012].